spermatozoon
Homo sapiens, TISSUES (Jensen lab), knowledge channel; confidence from 1 to 5

A motile male gamete of an animal usually with rounded or elongate head and a long posterior flagellum.

Identifier: BTO:0001277
Parent terms: is a germ cell; part of semen
Aspect: BrendaTissueOBO

Genes annotated directly: confidence 4, UniProtKB-RC (25):
H3C2, H3C1, SPATA6, PRM2, H3C7, IZUMO4, H3C11, AKAP4, H3C4, EXO1, CD46, ATP1B1, H3C6, AKAP3, ODF1, OR7A10, H3C12, OR7A5, WARS1, H3C10, CCIN, DNAI1, H3C3, H3C8, SPACA3
